Organism: Macaca mulatta
Source: Gene Ontology annotations
Aspect: molecular function
Evidence codes: IEA electronic annotation

Genes annotated directly (1):
- NUDT16 (nudix hydrolase 16): enables, IEA

GO term: dIDP phosphatase activity
Catalysis of the reaction: dIDP + H2O = dIMP + H+ + phosphate.
Identifier: GO:0097383
Parent terms: is a nucleoside diphosphate phosphatase activity
